Organism: Drosophila melanogaster
Source: Alliance of Genome Resources disease annotations
Evidence codes: IEA electronic annotation

Associated genes (4):
- stl (stall): implicated via orthology, IEA based on ADAMTS14 (Hsa)
- sona (sol narae): implicated via orthology, IEA based on ADAMTS14 (Hsa)
- hh (hedgehog): marker via orthology, IEA based on SHH (Hsa)
- Ace (Acetylcholine esterase): marker via orthology, IEA based on BCHE (Hsa)

Disease: primary progressive multiple sclerosis
A multiple sclerosis that is characterized by steady worsening of neurologic functioning, without any distinct relapses or periods of remission. The rate of progression may vary over time, with occasional plateaus or temporary improvements, but the progression is continuous.
Identifier: DOID:0050784
Synonyms: PPMS; primary-progressive MS; progressive remittent multiple sclerosis
Parent terms: is a multiple sclerosis
